GO term: protein-ribulosamine 3-kinase activity
Species: Mus musculus
Database: Gene Ontology annotations
Description: Catalysis of the reaction: ATP + a [protein]-N6-D-ribulosyl-L-lysine = ADP + a [protein]-N6-(3-O-phospho-D-ribulosyl)-L-lysine.
Identifier: GO:0102193
Parent terms: is a phosphotransferase activity, alcohol group as acceptor; is a catalytic activity, acting on a protein
Aspect: molecular function
Evidence codes: IEA electronic annotation; ISO sequence orthology; ISS sequence or structural similarity

Genes annotated directly (2):
- Fn3k (fructosamine 3 kinase): enables, IEA; ISS; ISO
- Fn3krp (fructosamine 3 kinase related protein): enables, IEA; ISS; ISO; ISO (part of peptidyl-lysine deglycation; occurs in cytosol) PMID:15137908
